Organism: Gallus gallus
Source: Gene Ontology annotations
Aspect: biological process
Evidence codes: IBA biological aspect of ancestor; IEA electronic annotation

Genes annotated directly (3):
- GLI1 (GLI family zinc finger 1): involved in, IEA
- HDAC1 (histone deacetylase 1): involved in, IEA
- OVOL3 (ovo like zinc finger 3): involved in, IBA; IEA

Further genes annotated to more specific terms (51):
- A0A8V0ZYG9
- ACER1 (alkaline ceramidase 1)
- ADAM9 (ADAM metallopeptidase domain 9)
- ANXA1 (annexin A1)
- ASAH1 (N-acylsphingosine amidohydrolase (acid ceramidase) 1)
- BCR (BCR activator of RhoGEF and GTPase)
- CCDC160 (coiled-coil domain containing 160)
- CERS3 (ceramide synthase 3)
- CLRN2 (clarin 2)
- CSTA (cystatin A)
- DSP (desmoplakin)
- EPHA2 (EPH receptor A2)
- ERCC3 (ERCC excision repair 3, TFIIH core complex helicase subunit)
- GATA3 (GATA binding protein 3)
- GRHL2 (grainyhead like transcription factor 2)
- GRXCR1 (glutaredoxin and cysteine rich domain containing 1)
- IFT22 (intraflagellar transport 22)
- IFT27 (intraflagellar transport 27)
- JAG1 (jagged canonical Notch ligand 1)
- JAG2 (jagged canonical Notch ligand 2)
- KCNQ1 (potassium voltage-gated channel subfamily Q member 1)
- KDF1 (keratinocyte differentiation factor 1)
- KRT14 (keratin 14)
- KRT17 (keratin 17)
- KRT3 (keratin 3)
- KRT5 (keratin 5)
- KRT6A (keratin 6A)
- KRT7 (keratin 7)
- KRT75 (keratin 75)
- KRT75L1 (keratin, type II cytoskeletal 75-like 1)
- KRT75L2 (KRT75L1 keratin, type II cytoskeletal 75-like 2)
- KRT75L4 (keratin, type II cytoskeletal 75-like 4)
- KRT80 (keratin 80)
- LOC107055419 (keratin, type II cytoskeletal 7-like)
- LOC112529929 (keratin, type II cytoskeletal 4-like)
- LOC431300 (keratin, type II cytoskeletal 79-like)
- LOC768978 (keratin, type II cytoskeletal 73-like)
- MED1 (mediator complex subunit 1)
- MYO3B (myosin IIIB)
- MYO6 (myosin VI)
- NFKBIZ (NFKB inhibitor zeta)
- PAFAH1B1 (platelet activating factor acetylhydrolase 1b regulatory subunit 1)
- PDZD7 (PDZ domain containing 7)
- RHBDF2 (rhomboid 5 homolog 2)
- SCEL (sciellin)
- ST14 (suppression of tumorigenicity 14)
- TGM3 (transglutaminase 3)
- TMEM132E (transmembrane protein 132E)
- UGCG (UDP-glucose ceramide glucosyltransferase)
- USH2A (usherin)
- WHRN (whirlin)

GO term: epidermal cell differentiation
The process in which a relatively unspecialized cell acquires specialized features of an epidermal cell, any of the cells making up the epidermis.
Identifier: GO:0009913
Parent terms: is a epithelial cell differentiation; part of epidermis development
Child terms with annotated genes: keratinocyte differentiation (36); hair cell differentiation (15)
